Organism: Canis lupus familiaris
Source: Gene Ontology annotations
Aspect: biological process
Evidence codes: IBA biological aspect of ancestor; IEA electronic annotation

Genes annotated directly (5):
- MDH1B (malate dehydrogenase 1B): involved in, IBA
- NADK2 (NAD kinase 2, mitochondrial): involved in, IEA; IBA
- PC (pyruvate carboxylase): involved in, IEA
- NADK (NAD kinase): involved in, IEA
- VCP (valosin containing protein): involved in, IEA

Further genes annotated to more specific terms (29):
- NMNAT2 (nicotinamide nucleotide adenylyltransferase 2)
- KMO (kynurenine 3-monooxygenase)
- AFMID (arylformamidase)
- GPD2 (glycerol-3-phosphate dehydrogenase 2)
- SLC25A18 (solute carrier family 25 member 18)
- SLC25A11 (solute carrier family 25 member 11)
- NUDT17 (nudix hydrolase 17)
- QPRT (quinolinate phosphoribosyltransferase)
- NNMT (nicotinamide N-methyltransferase)
- NAMPT (nicotinamide phosphoribosyltransferase)
- IDO1 (indoleamine 2,3-dioxygenase 1)
- NMNAT1 (nicotinamide nucleotide adenylyltransferase 1)
- HAAO (3-hydroxyanthranilate 3,4-dioxygenase)
- SLC25A13 (solute carrier family 25 member 13)
- NADSYN1 (NAD synthetase 1)
- A0A8I3NC10
- IDO2 (indoleamine 2,3-dioxygenase 2)
- KYNU (kynureninase)
- NAPRT (nicotinate phosphoribosyltransferase)
- ASPDH (aspartate dehydrogenase domain containing)
- SLC25A22 (solute carrier family 25 member 22)
- GOT1 (glutamic-oxaloacetic transaminase 1)
- PARP14 (poly(ADP-ribose) polymerase family member 14)
- NUDT12 (nudix hydrolase 12)
- PNP (purine nucleoside phosphorylase)
- SLC25A51 (solute carrier family 25 member 51)
- NMNAT3 (nicotinamide nucleotide adenylyltransferase 3)
- SLC25A12 (solute carrier family 25 member 12)
- SARM1 (sterile alpha and TIR motif containing 1)

GO term: NAD+ metabolic process
The chemical reactions and pathways involving nicotinamide adenine dinucleotide (NAD+), a coenzyme that interconverts with its reduced form, NADH, in many redox and catabolic reactions.
Identifier: GO:0019674
Synonyms: NAD (oxidized) metabolic process; NAD (oxidized) metabolism; NAD metabolic process; NAD metabolism; nicotinamide adenine dinucleotide metabolic process; nicotinamide adenine dinucleotide metabolism
Parent terms: is a purine nucleotide metabolic process; is a nicotinamide nucleotide metabolic process
Child terms with annotated genes: glycerol-3-phosphate shuttle (1); NADP+ biosynthetic process (1); NAD+ biosynthetic process (16); NAD+ catabolic process (5); malate-aspartate shuttle (7)
